Structure: ABpraaaapppp
Species: Caenorhabditis elegans
Database: Alliance of Genome Resources curated wild-type expression
Description: embryonic cell
Identifier: WBbt:0006331
Parent terms: is a apoptotic cell; is a embryonic cell

Genes expressed here (3):
- egl-18 (Putative transcription factor egl-18): (Nematoda Life Stage, in situ reporter) PMID:11532911
- elt-6 (Transcription factor elt-6): (Nematoda Life Stage, in situ reporter) PMID:11532911
- ten-1 (EGF-like domain-containing protein;Teneurin-1;Tox-GHH domain-containing protein): (Nematoda Life Stage, in situ reporter) PMID:15936327
